Organism: Mus musculus
Source: TFLink, small- and large-scale evidence (part 2 of 2)

Targets, continued:
Mprip, Mpst, Mpv17, Mpv17l, Mpz, Mpzl1, Mrc2, Mrfap1, Mrln, Mrm1, Mrm3, Mrnip, Mro, Mroh8, Mrpl1, Mrpl10, Mrpl11, Mrpl12, Mrpl13, Mrpl15, Mrpl16, Mrpl18, Mrpl19, Mrpl2, Mrpl20,
Mrpl21, Mrpl22, Mrpl24, Mrpl27, Mrpl3, Mrpl30, Mrpl32, Mrpl33, Mrpl34, Mrpl35, Mrpl36, Mrpl37, Mrpl38, Mrpl39, Mrpl4, Mrpl40, Mrpl42, Mrpl44, Mrpl45, Mrpl48, Mrpl49, Mrpl52, Mrpl53, Mrpl55, Mrpl58,
Mrpl9, Mrps15, Mrps16, Mrps17, Mrps18b, Mrps18c, Mrps2, Mrps21, Mrps23, Mrps26, Mrps27, Mrps30, Mrps31, Mrps33, Mrps34, Mrps7, Mrps9, Mrtfa, Mrtfb, Mrto4, Msantd1, Msantd3, Msl2, Msl3l2, Msmo1,
Msrb1, Msrb3, Msx1, Mt3, Mta2, Mta3, Mtarc2, Mtbp, Mtcl2, Mtco2, Mterf4, Mtf1, Mtf2, Mtfr1l, Mtg1, Mtg2, Mthfd1l, Mthfd2, Mthfd2l, Mthfr, Mtif2, Mtif3, Mtln, Mtmr10, Mtmr12,
Mtmr14, Mtmr6, Mtmr9, Mtnd1, Mtnd5, Mtnd6, Mtnr1a, Mtor, Mtpap, Mtpn, Mtrex, Mttp, Mturn, Mtus1, Mtx1, Muc1, Muc2, Mxd1, Mxi1, Mxra8, Mybbp1a, Myc, Mycbp2, Mycl, Myh11,
Myh14, Myh9, Myl12a, Myl4, Myl6, Myl9, Mynn, Myo18a, Myo1e, Myo1h, Myo9b, Myof, Myorg, Mypop, Myrip, Mzt1, Mzt2, Naa20, Naa30, Naa35, Naa60, Nab2, Nabp2, Nacc2, Nadk2,
Nae1, Naf1, Nagk, Nagpa, Nap1l4, Napepld, Naprt, Narf, Nat10, Nat9, Natd1, Naxd, Nbeal1, Nbr1, Ncald, Ncam1, Ncaph, Ncbp2, Ncbp2as2, Ncbp3, Nceh1, Nckap1, Nckap5, Nckipsd, Ncln,
Ncstn, Ndc1, Ndc80, Ndel1, Ndnf, Ndor1, Ndrg3, Ndufa10, Ndufa11, Ndufa12, Ndufa2, Ndufa5, Ndufa6, Ndufa7, Ndufab1, Ndufaf1, Ndufaf3, Ndufaf4, Ndufaf7, Ndufb10, Ndufb2, Ndufb5, Ndufb6, Ndufb7, Ndufb8,
Ndufc1, Ndufc2, Ndufs1, Ndufs2, Ndufs3, Ndufs4, Ndufs5, Ndufs6, Ndufs7, Ndufv1, Ndufv2, Necab1, Necab2, Necap1, Necap2, Nectin1, Nedd8, Nedd9, Negr1, Neil1, Neil3, Nek1, Nek4, Nek9, Nelfa,
Nelfb, Nelfe, Nell2, Nemf, Nemp2, Nes, Net1, Neu1, Neu3, Neurod4, Nexn, Nf2, Nfat5, Nfatc4, Nfe2l1, Nfe2l2, Nfia, Nfib, Nfil3, Nfix, Nfkb1, Nfkb2, Nfkbia, Nfkbil1, Nfkbiz,
Nfs1, Nfu1, Nfx1, Nfxl1, Nfyb, Nfyc, Ngf, Ngrn, Nhej1, Nhlrc2, Nhlrc3, Nhs, Nhsl1, Niban2, Nid2, Nif3l1, Nifk, Nim1k, Nipbl, Nipsnap2, Nipsnap3b, Nisch, Nkain2, Nkap, Nkapd1,
Nkapl, Nkiras1, Nkiras2, Nln, Nlrx1, Nmbr, Nme1, Nme3, Nme5, Nmnat1, Nmnat2, Nmnat3, Nmt1, Nnat, Nnt, Noa1, Noc4l, Noct, Nod1, Nog, Nol10, Nol12, Nol3, Nol4, Nol4l,
Nol6, Nol7, Nol8, Nol9, Nolc1, Nom1, Nomo1, Nop14, Nop16, Nop2, Nop56, Nop58, Nopchap1, Nosip, Notch1, Notum, Nox4, Npas2, Npat, Npc1, Npdc1, Npff, Nphp3, Nploc4, Nppb,
Npy2r, Nqo2, Nr1d1, Nr1h2, Nr1h3, Nr2c1, Nr2c2, Nr2f2, Nr3c2, Nr4a1, Nr4a3, Nradd, Nras, Nrde2, Nrep, Nrg2, Nrip1, Nrm, Nrp1, Nrp2, Nrxn1, Nrxn2, Nsa2, Nsd3, Nsfl1c,
Nsl1, Nsmce2, Nsmce4a, Nsmf, Nsrp1, Nsun2, Nsun3, Nsun4, Nsun6, Nt5c, Nt5dc1, Nt5e, Ntan1, Ntaq1, Nthl1, Ntmt1, Ntn1, Ntng1, Ntrk2, Nub1, Nubp1, Nubp2, Nucb1, Nudcd1, Nudt13,
Nudt2, Nudt5, Nudt6, Nuf2, Nufip1, Nufip2, Numb, Nup107, Nup153, Nup155, Nup205, Nup210, Nup214, Nup42, Nup43, Nup54, Nup58, Nup93, Nus1, Nvl, Nwd1, Nxf1, Nxn, Nxpe3, Nxph1,
Nynrin, Oacyl, Oaf, Oas3, Oasl1, Oaz1, Obi1, Obsl1, Ocrl, Odad3, Odf2l, Odr4, Oga, Ogdhl, Ogfod2, Ogfr, Ogn, Ogt, Ola1, Olfm3, Olfml2a, Olfml2b, Olfml3, Onecut2, Opa1,
Oplah, Opn1sw, Optn, Or11m3, Or4a67, Or5m5, Orai2, Orai3, Orc1, Orc5, Ormdl1, Ormdl2, Ormdl3, Os9, Osbpl10, Osbpl1a, Osbpl3, Osbpl5, Osbpl7, Osgepl1, Osmr, Osr2, Ostc, Otof, Otub1,
Otub2, Otud6b, Otud7b, Otulin, Otx1, Oxa1l, Oxld1, Oxr1, Oxsr1, P2rx5, P2rx6, P3h2, P3h4, P4ha1, Pabpc4, Pacrg, Pacrgl, Pacsin2, Pafah1b1, Pafah1b2, Pafah2, Pagr1b, Paip1, Paip2, Paip2b,
Pak1ip1, Pakap, Palb2, Palld, Palm, Pals1, Pan2, Pank1, Pank3, Papss1, Paqr8, Pard3, Park7, Parl, Parm1, Parn, Parp11, Parp12, Parp2, Parp3, Parp4, Parp6, Parp9, Pask, Pate2,
Patz1, Pawr, Pax6, Pax9, Paxbp1, Paxip1, Paxx, Pbld1, Pbld2, Pbrm1, Pbx1, Pbx2, Pbx3, Pcbp1, Pcbp2, Pcbp3, Pcca, Pccb, Pcdh1, Pcdh17, Pcdh18, Pcdh19, Pcdh7, Pcdh9, Pcdhac1,
Pcdhga3, Pcdhgc3, Pced1a, Pcgf2, Pcid2, Pcif1, Pcm1, Pcna, Pcnt, Pcnx3, Pcnx4, Pcolce, Pcolce2, Pcp4, Pcsk5, Pctp, Pcyt1a, Pdcd2, Pdcd4, Pdcd5, Pdcd6, Pde10a, Pde12, Pde1a, Pde4a,
Pde4b, Pde4d, Pde4dip, Pde7a, Pde7b, Pdgfc, Pdgfd, Pdgfra, Pdgfrb, Pdhb, Pdhx, Pdia4, Pdk4, Pdlim5, Pdlim7, Pdp1, Pdrg1, Pds5a, Pds5b, Pdss1, Pdss2, Pdxdc1, Pdxp, Pdzd7, Pdzrn3,
Peak1, Pebp1, Peds1, Peg10, Peg12, Pelo, Pelp1, Pemt, Per1, Pes1, Pet117, Pex13, Pex14, Pex16, Pex3, Pex6, Pfas, Pfdn2, Pfdn4, Pfdn5, Pfdn6, Pfkfb3, Pfkfb4, Pfkl, Pfkm,
Pfn1, Pgam1, Pgghg, Pggt1b, Pgk1, Pgls, Pgm2l1, Pgm3, Pgp, Pgpep1l, Pgrmc2, Pgs1, Phactr1, Phactr4, Phb2, Phc3, Phf11, Phf13, Phf14, Phf19, Phf21a, Phf21b, Phf23, Phf24, Phf5a,
Phip, Phkg2, Phlda3, Phldb1, Phldb2, Phlpp2, Phospho2, Phpt1, Phtf1, Phyh, Phykpl, Pi4ka, Pi4kb, Pias3, Pidd1, Pierce2, Piezo1, Piezo2, Pigb, Pigc, Pigh, Pigk, Pigl, Pigm, Pign,
Pigo, Pigq, Pigs, Pigt, Pigu, Pih1d1, Pih1d2, Pik3c2a, Pik3c3, Pik3ca, Pik3cb, Pik3cd, Pik3ip1, Pik3r2, Pik3r3, Pik3r4, Pik3r5, Pin1, Pink1, Pinx1, Pip4k2b, Pip5k1a, Pip5k1c, Pip5kl1, Pitpnc1,
Pitpnm1, Pitpnm3, Pitrm1, Pjvk, Pkd1, Pkhd1l1, Pkia, Pkm, Pkn1, Pkn2, Pkn3, Pkp4, Pla2g15, Pla2g6, Pla2g7, Plagl1, Plau, Plcb1, Plcb4, Plcd3, Pld2, Plec, Plekha4, Plekha5, Plekha6,
Plekhb2, Plekhd1, Plekhf1, Plekhf2, Plekhg2, Plekhh3, Plekhm3, Plekho2, Plgrkt, Plin1, Plk2, Plod2, Plp2, Plpp1, Plpp3, Plpp5, Plpp6, Plpp7, Plppr2, Pls1, Pls3, Plscr1, Plscr3, Plxdc2, Plxnb2,
Pmepa1, Pml, Pmm2, Pmp22, Pmpcb, Pms1, Pnisr, Pno1, Pnp, Pnpla2, Pnpla6, Pnpla8, Pnrc1, Pnrc2, Poc1b, Poc5, Podnl1, Podxl, Poglut2, Pogz, Polb, Pold2, Pold3, Poldip3, Pole2,
Polg, Polg2, Polh, Polm, Poln, Polq, Polr1a, Polr1b, Polr1d, Polr1f, Polr1g, Polr1h, Polr1has, Polr2a, Polr2b, Polr2e, Polr2h, Polr2i, Polr2j, Polr2l, Polr2m, Polr3a, Polr3b, Polr3c, Polr3e,
Polr3f, Polr3g, Polr3gl, Polr3k, Polrmt, Pom121, Pomk, Pomp, Pomt1, Pon2, Pon3, Pop7, Por, Pot1a, Pot1b, Pou2f1, Pou6f1, Ppan, Ppara, Ppard, Ppargc1a, Ppat, Ppdpf, Ppfia3, Ppfia4,
Ppic, Ppid, Ppie, Ppif, Ppig, Ppil3, Ppil6, Ppip5k2, Ppm1d, Ppm1f, Ppm1j, Ppm1k, Ppme1, Ppox, Ppp1ca, Ppp1cc, Ppp1r10, Ppp1r11, Ppp1r12a, Ppp1r12b, Ppp1r13l, Ppp1r14a, Ppp1r15a, Ppp1r18, Ppp1r37,
Ppp1r3c, Ppp1r3g, Ppp1r7, Ppp1r9a, Ppp1r9b, Ppp2ca, Ppp2r1a, Ppp2r2d, Ppp2r3a, Ppp2r3d, Ppp2r5c, Ppp3ca, Ppp3r1, Ppp4c, Ppp4r1, Ppp4r3a, Ppp4r3b, Ppp5c, Ppp6r3, Pprc1, Ppt1, Ppwd1, Pqbp1, Pradc1, Praf2,
Prc1, Prcc, Prcp, Prdm1, Prdm15, Prdm4, Prdm5, Prdm6, Prdx1, Prdx3, Prdx5, Prepl, Prickle1, Prickle2, Primpol, Prkaa1, Prkab1, Prkab2, Prkaca, Prkacb, Prkag1, Prkag2, Prkar1b, Prkar2a, Prkce,
Prkcsh, Prkd2, Prkdc, Prkg1, Prkn, Prkra, Prmt3, Prmt5, Prmt9, Proc, Prorp, Prorsd1, Proser1, Prpf18, Prpf19, Prpf31, Prpf38a, Prpf38b, Prpf39, Prpf4, Prpf40a, Prpf40b, Prpf4b, Prpf6, Prps1l3,
Prr11, Prr13, Prr14, Prr3, Prr5l, Prrc1, Prrc2b, Prrc2c, Prrg2, Prrx1, Prss23, Prss32, Prss35, Prss36, Prune2, Prxl2a, Psat1, Psen1, Psen2, Psg16, Psip1, Pskh1, Psma1, Psma3, Psma4,
Psma5, Psma6, Psmb1, Psmb2, Psmb3, Psmb5, Psmb6, Psmb7, Psmb8, Psmb9, Psmc1, Psmc2, Psmc3, Psmc4, Psmc5, Psmd1, Psmd11, Psmd12, Psmd13, Psmd2, Psmd3, Psmd4, Psmd5, Psmd6, Psmd9,
Psme4, Psmf1, Psmg1, Psmg2, Psmg3, Psph, Pstk, Pstpip1, Pstpip2, Ptbp1, Ptcd1, Ptcd2, Ptcd3, Ptch1, Pten, Ptger4, Ptges2, Ptgfr, Ptgfrn, Ptgr1, Ptgr3, Ptgs2, Ptk7, Ptov1, Ptp4a2,
Ptpa, Ptpn12, Ptpn13, Ptpn14, Ptpn21, Ptpn23, Ptpn3, Ptpn7, Ptpn9, Ptpra, Ptpre, Ptprg, Ptprk, Ptpru, Ptrh2, Pts, Pttg1ip, Puf60, Pum3, Pus1, Pus10, Pus3, Pvr, Pwwp2a, Pwwp3a,
Pwwp3b, Pxdc1, Pxk, Pxn, Pygb, Pygo2, Pym1, Pyroxd1, Qars1, Qdpr, Qrfprl, Qrich1, Qser1, Qsox1, Qtman, Qtrt1, Qtrt2, R3hcc1, Rab11b, Rab12, Rab18, Rab1a, Rab20, Rab22a, Rab23,
Rab27a, Rab27b, Rab29, Rab2a, Rab2b, Rab30, Rab32, Rab33b, Rab34, Rab39a, Rab3b, Rab3c, Rab3gap1, Rab3ip, Rab40c, Rab5a, Rab7, Rab7b, Rabepk, Rabgap1, Rabggta, Rabl3, Rabl6, Rack1, Rad1,
Rad17, Rad18, Rad21, Rad23a, Rad23b, Rad50, Rad51, Rad51ap1, Rad51b, Rad51c, Rad54l2, Rae1, Raf1, Rai1, Rai14, Ralb, Ralgapb, Ralgds, Ramac, Ran, Ranbp1, Ranbp10, Ranbp3, Ranbp6, Rangap1,
Rap1b, Rap1gap, Rap2a, Rap2c, Rapgef1, Rapgef2, Rapgef3, Rapgef6, Rara, Rarb, Rarg, Rars1, Rasal2, Rasd1, Rasgef1b, Rasgrp3, Raver1, Rb1cc1, Rbak, Rbbp4, Rbbp5, Rbbp6, Rbck1, Rbfox2, Rbis,
Rbks, Rbl1, Rbl2, Rbm12, Rbm12b2, Rbm14, Rbm15b, Rbm17, Rbm19, Rbm22, Rbm25, Rbm26, Rbm27, Rbm33, Rbm34, Rbm42, Rbm45, Rbm48, Rbm6, Rbm7, Rbm8a, Rbms1, Rbms2, Rbpj, Rbpjl,
Rbpms, Rbpms2, Rbsn, Rc3h1, Rcan1, Rcan2, Rcbtb1, Rcbtb2, Rcc1, Rcc2, Rccd1, Rcl1, Rcn2, Rcor1, Rcor2, Rdh11, Rdh13, Rdh14, Rdh5, Rdm1, Rdx, Recql4, Reep3, Reep4, Relch,
Rell2, Relt, Repin1, Rer1, Rere, Resf1, Rest, Retreg1, Retreg2, Rev1, Rev3l, Rex1bd, Rexo1, Rexo2, Rexo4, Rexo5, Rfc1, Rfc3, Rfesd, Rft1, Rfx1, Rfx2, Rfx3, Rfx7, Rfxank,
Rgcc, Rgl1, Rgl2, Rgs9, Rhbdd3, Rheb, Rhebl1, Rhob, Rhobtb1, Rhobtb3, Rhoc, Rhof, Rhog, Rhoj, Rhoq, Rhou, Rhpn2, Ric8a, Ric8b, Rictor, Rif1, Rigi, Rilpl1, Rin1, Rint1,
Riok2, Riox1, Riox2, Ripk1, Ripk2, Ripk4, Rita1, Rmdn1, Rmdn3, Rmi1, Rmnd5b, Rnase4, Rnaseh2a, Rnaseh2b, Rnaseh2c, Rnd2, Rnd3, Rnf113a2, Rnf115, Rnf122, Rnf123, Rnf13, Rnf135, Rnf14, Rnf141,
Rnf144b, Rnf145, Rnf149, Rnf150, Rnf169, Rnf181, Rnf185, Rnf187, Rnf19b, Rnf20, Rnf214, Rnf216, Rnf217, Rnf220, Rnf222, Rnf25, Rnf26, Rnf32, Rnf38, Rnf4, Rnf43, Rnf44, Rnf6, Rnf7l, Rnf8,
Rnft1, Rnft2, Rnh1, Rnmt, Rnpc3, Rnpep, Rnps1, Ro60, Robo2, Robo3, Romo1, Ror1, Rorc, Rpa1, Rpa3, Rpap1, Rpap2, Rpe, Rpf1, Rpgrip1, Rpgrip1l, Rph3a, Rpia, Rpl10a, Rpl13a,
Rpl15, Rpl17, Rpl18, Rpl18a, Rpl21, Rpl22, Rpl22l1, Rpl23, Rpl23a, Rpl24, Rpl26, Rpl27, Rpl28, Rpl29, Rpl3, Rpl30, Rpl31, Rpl34, Rpl35a, Rpl36, Rpl36a, Rpl37, Rpl38, Rpl4, Rpl41,
Rpl5, Rpl7, Rpl7a, Rpl7l1, Rpl8, Rpl9, Rplp0, Rpn1, Rpn2, Rpp14, Rpp21, Rprd1a, Rprd2, Rps12, Rps15, Rps15a, Rps18, Rps19, Rps19bp1, Rps2, Rps20, Rps21, Rps23, Rps24, Rps26,
Rps27a, Rps27l, Rps28, Rps29, Rps3a1, Rps5, Rps6, Rps6ka1, Rps6ka5, Rps6kb1, Rps6kb2, Rps6kc1, Rps7, Rps9, Rpsa, Rptor, Rpusd2, Rpusd3, Rras, Rras2, Rreb1, Rrm1, Rrm2b, Rrn3, Rrp15,
Rrp36, Rrp7a, Rrp8, Rrp9, Rrs1, Rsad1, Rsbn1, Rsf1, Rsl1d1, Rsl24d1, Rspo2, Rspry1, Rsrc1, Rsrc2, Rsrp1, Rsu1, Rtcb, Rtel1, Rtkn, Rtn3, Rtn4, Rtp4, Rtraf, Rttn, Rubcn,
Rubcnl, Rufy3, Rufy4, Rundc3a, Runx1t1, Runx2, Rusc1, Rusc2, Rusf1, Ruvbl1, Ruvbl2, Rwdd1, Rwdd2a, Rwdd2b, Rwdd3, Rxrg, Rxylt1, Rybp, S100a10, S100a6, S100pbp, S1pr1, S1pr2, Saal1, Safb,
Sall4, Samd14, Samd4, Samhd1, Samm50, Sap30, Sapcd2, Sar1a, Sar1b, Sarnp, Sars1, Sart1, Sart3, Sash1, Sass6, Satb1, Satb2, Sav1, Saxo2, Saxo6, Sbf1, Sbno2, Scaf11, Scaf8, Scai,
Scamp1, Scamp2, Scamp3, Scamp5, Scap, Scara5, Scd1, Scfd1, Scfd2, Scg2, Scg3, Scg5, Scly, Scmh1, Scml4, Scn1b, Scn2a, Scn3b, Scnm1, Scnn1g, Sco1, Scp2, Scpep1, Scrib, Scrn2,
Scrt1, Scrt2, Scx, Sdad1, Sdc2, Sdccag8, Sde2, Sdf4, Sdha, Sdhaf3, Sdhaf4, Sdhc, Sdhd, Sdk1, Sec11a, Sec13, Sec14l1, Sec22b, Sec23a, Sec23b, Sec23ip, Sec24a, Sec31a, Sec61a1, Sec61a2,
Sec61b, Secisbp2l, Selenof, Selenoh, Selenok, Selenop, Selenot, Selenow, Selplg, Sem1, Sema3a, Sema3b, Sema3c, Sema3d, Sema3g, Sema5a, Sema6a, Sema6b, Senp1, Senp2, Senp3, Senp5, Sephs1, Septin10, Septin2,
Septin7, Septin9, Serac1, Serbp1, Serf2, Serinc1, Serinc4, Serinc5, Serp1, Serpinb5, Serpinb6a, Serpinb8, Serpinh1, Sertad2, Sertad4, Sesn2, Sesn3, Set, Setd1a, Setd1b, Setd2, Setd3, Setdb2, Setx, Sez6l2,
Sf1, Sf3a1, Sf3a3, Sf3b2, Sf3b3, Sfi1, Sfpq, Sfr1, Sfswap, Sft2d1, Sft2d2, Sfxn4, Sfxn5, Sgcd, Sgce, Sgk1, Sgms1, Sgms2, Sgo1, Sgpl1, Sgsm2, Sgtb, Sh2b1, Sh3bgrl2, Sh3bp1,
Sh3bp2, Sh3bp4, Sh3bp5, Sh3d19, Sh3gl1, Sh3glb1, Sh3rf2, Sh3rf3, Sharpin, Shb, Shc1, Shc4, Shcbp1, Shisa4, Shld1, Shld2, Shmt1, Shoc2, Shox2, Shprh, Shq1, Siah1a, Siglecg, Sik1, Sil1,
Sinhcaf, Sipa1l1, Siral2, Sirt3, Sirt4, Sirt6, Six1, Six5, Six6, Ska2, Skic3, Skic8, Skil, Skp1, Skp2, Slain1, Slc10a6, Slc10a7, Slc12a7, Slc13a4, Slc15a4, Slc16a3, Slc16a4, Slc16a6, Slc16a9,
Slc17a5, Slc18a1, Slc1a1, Slc1a2, Slc1a3, Slc1a4, Slc20a1, Slc22a15, Slc25a1, Slc25a22, Slc25a25, Slc25a27, Slc25a28, Slc25a29, Slc25a32, Slc25a36, Slc25a4, Slc25a40, Slc25a53, Slc26a6, Slc29a1, Slc29a3, Slc2a10, Slc2a4, Slc30a6,
Slc30a7, Slc30a9, Slc31a2, Slc33a1, Slc35a1, Slc35a3, Slc35a4, Slc35a5, Slc35b1, Slc35b2, Slc35b4, Slc35e1, Slc35e4, Slc35f1, Slc36a1, Slc37a2, Slc38a10, Slc38a12, Slc38a2, Slc38a7, Slc39a1, Slc39a11, Slc39a13, Slc39a14, Slc39a2,
Slc39a3, Slc39a6, Slc41a2, Slc43a2, Slc46a1, Slc46a3, Slc48a1, Slc49a3, Slc49a4, Slc4a1ap, Slc4a2, Slc4a8, Slc50a1, Slc52a3, Slc5a5, Slc5a6, Slc60a2a, Slc6a15, Slc6a6, Slc6a9, Slc7a1, Slc7a2, Slc9a1, Slc9b2, Slco5a1,
Slf1, Slf2, Slfn9, Slitrk5, Slmap, Slpi, Slu7, Slx1b, Slx4, Slx4ip, Slx9, Smad3, Smad5, Smad6, Smad7, Smarcad1, Smarcal1, Smarcc2, Smarcd1, Smarcd2, Smarcd3, Smarce1, Smc5, Smc6, Smchd1,
Smcr8, Smdt1, Smg5, Smg6, Smg7, Smg8, Smim1, Smim10l1, Smim14, Smim19, Smim30, Smim8, Smn1, Smndc1, Smo, Smpd2, Smpdl3b, Smu1, Smurf1, Smyd4, Snai1, Snai2, Snap23, Snap29, Snapc1,
Snapc2, Snapc3, Snapc4, Snapc5, Snapin, Snd1, Snf8, Snhg16, Snip1, Snrnp200, Snrnp25, Snrnp27, Snrnp35, Snrnp40, Snrnp48, Snrpa1, Snrpb2, Snrpd3, Snrpe, Sntb2, Snupn, Snx1, Snx11, Snx12, Snx13,
Snx14, Snx16, Snx19, Snx24, Snx32, Snx33, Snx4, Snx9, Socs1, Socs2, Socs3, Socs5, Socs6, Sod1, Sod2, Sorcs1, Sorcs2, Sos1, Sox11, Sox4, Sox5, Sox6, Sox9, Sp140l2, Sp6,
Spaca3, Spaca6, Spaca7b, Spag5, Spag9, Sparc, Spata1, Spata17, Spata19, Spata6, Spata6l, Spata7, Spats1, Spc24, Spcs1, Spcs3, Spdye4b, Specc1, Specc1l, Spef2, Sphk1, Sphk2, Spin2c, Spink10, Spmip7,
Spns1, Spop, Spopl, Spout1, Spred1, Spred2, Spry1, Spryd3, Spsb3, Sptbn1, Sptlc2, Spty2d1, Sqor, Sqstm1, Sra1, Srcap, Srcin1, Srd5a1, Srd5a3, Srek1ip1, Srfbp1, Srgap3, Sri, Srp14, Srp19,
Srp68, Srpra, Srprb, Srr, Srrm1, Srrm2, Srrm3, Srrt, Srsf1, Srsf11, Srsf2, Srsf3, Srsf4, Srsf7, Srxn1, Ss18, Ss18l2, Ssbp1, Ssbp2, Ssbp3, Ssc4d, Ssc5d, Ssmem1, Ssna1, Sspn,
Ssr3, Ssrp1, Sstr2, Ssu72, St13, St7l, St8sia1, Stag1, Stag2, Stam, Stam2, Stard13, Stard4, Stard6, Stat3, Stat6, Stc1, Stc2, Steap3, Steap4, Stim1, Stimate, Stk11, Stk24, Stk25,
Stk32b, Stk36, Stoml1, Stoml2, Ston1, Stpg2, Stradb, Strn3, Stt3b, Stx16, Stx18, Stx3, Stx4a, Stx8, Stxbp1, Stxbp3, Stxbp4, Stxbp6, Styk1, Styxl1, Sub1, Sucla2, Suclg1, Suds3, Sugct,
Sugt1, Sulf2, Sumf1, Sumf2, Sumo1, Supt20, Supt5, Supt6, Supt7l, Susd6, Suv39h2, Suz12, Sv2b, Svop, Swap70, Swi5, Swsap1, Swt1, Syde1, Syk, Syn3, Syncrip, Syne2, Syngr1, Syngr4,
Synj1, Synj2, Synm, Synpo, Syp, Syt7, Syvn1, Tab1, Tac1, Tacc3, Taco1, Tacr1, Tada1, Tada2a, Tada3, Taf10, Taf13, Taf15, Taf1a, Taf1b, Taf1c, Taf1d, Taf3, Taf4b, Taf5,
Taf5l, Taf6, Taf6l, Taf9, Tagln2, Tamalin, Tamm41, Tanc1, Tanc2, Tango6, Tank, Taok3, Tap2, Tarbp1, Tarbp2, Tars1, Tars2, Tas1r1, Tasor2, Tasp1, Tatdn3, Tax1bp1, Tbata, Tbc1d10a, Tbc1d10b,
Tbc1d10c, Tbc1d13, Tbc1d14, Tbc1d17, Tbc1d19, Tbc1d22a, Tbc1d22b, Tbc1d31, Tbc1d4, Tbc1d7, Tbc1d9b, Tbcb, Tbccd1, Tbcd, Tbce, Tbck, Tbkbp1, Tbl2, Tbl3, Tbp, Tbpl1, Tbrg1, Tbrg4, Tbx15, Tbx18,
Tcaf1, Tcaf2, Tcea1, Tcea3, Tceanc2, Tcerg1, Tcf12, Tcf19, Tcf3, Tcf4, Tchp, Tcirg1, Tcn2, Tcp1, Tdp2, Tdrd3, Tecpr2, Tedc1, Teddm2, Tef, Tefm, Ten1, Tenm2, Tenm4, Tent4b,
Tent5a, Tent5b, Tent5c, Tent5d, Terf2, Terf2ip, Tesmin, Tet1, Tet2, Tex14, Tex2, Tex26, Tex261, Tex9, Tfam, Tfap2c, Tfap4, Tfb2m, Tfdp2, Tfg, Tfpt, Tfrc, Tgfb1i1, Tgfb3, Tgfbr2,
Tgfbr3, Tgif1, Tgm2, Tgs1, Thap12, Thap2, Thap3, Thbs1, Thbs3, Them4, Them6, Thg1l, Thnsl1, Thop1, Thsd7a, Thumpd1, Thyn1, Tial1, Tiam1, Tiam2, Ticam1, Tigar, Tigd2, Timcc, Timm10,
Timm10b, Timm13, Timm17b, Timm21, Timm44, Timm9, Timp3, Tipin, Tirap, Tjap1, Tk1, Tkt, Tlcd1, Tlcd2, Tlcd3a, Tle1, Tle3, Tle6, Tlk1, Tll1, Tll2, Tln1, Tlr12, Tlr4, Tm2d2,
Tm4sf1, Tm7sf2, Tm9sf2, Tma16, Tmbim1, Tmbim4, Tmc3, Tmcc1, Tmcc2, Tmco1, Tmco4, Tmco6, Tmed10, Tmed2, Tmed4, Tmed5, Tmed7, Tmeff2, Tmem101, Tmem106b, Tmem106c, Tmem107, Tmem108, Tmem11, Tmem117,
Tmem120a, Tmem121b, Tmem123, Tmem126a, Tmem126b, Tmem128, Tmem129, Tmem132a, Tmem135, Tmem138, Tmem140, Tmem143, Tmem14a, Tmem151a, Tmem160, Tmem164, Tmem167, Tmem167b, Tmem168, Tmem170, Tmem175, Tmem176a, Tmem176b, Tmem179, Tmem179b,
Tmem183a, Tmem184c, Tmem186, Tmem19, Tmem191, Tmem200a, Tmem201, Tmem203, Tmem205, Tmem208, Tmem209, Tmem216, Tmem217, Tmem218, Tmem219, Tmem222, Tmem223, Tmem231, Tmem232, Tmem234, Tmem242, Tmem248, Tmem260, Tmem268, Tmem270,
Tmem33, Tmem41b, Tmem42, Tmem43, Tmem44, Tmem45a, Tmem50a, Tmem51, Tmem59, Tmem63a, Tmem64, Tmem65, Tmem67, Tmem68, Tmem69, Tmem79, Tmem80, Tmem87a, Tmem87b, Tmem8b, Tmod3, Tmprss12, Tmprss9, Tmsb10, Tmsb4x,
Tmtc3, Tmx3, Tnc, Tnfaip1, Tnfaip2, Tnfaip6, Tnfrsf11b, Tnfrsf1a, Tnfrsf21, Tnfrsf9, Tnfsf12, Tnfsfm13, Tnik, Tnk2, Tnks, Tnni1, Tnni3, Tnpo1, Tnpo3, Tnrc6a, Tnrc6c, Tns1, Tob1, Tob2, Togaram2,
Tom1l2, Tomm22, Tomm34, Tomm40l, Tomm5, Tomm6, Tomm7, Top1, Top1mt, Top2b, Top3a, Top3b, Topbp1, Topors, Tor1aip1, Tor1aip2, Tor2a, Tor3a, Tox4, Tpcn2, Tpd52l1, Tpd52l2, Tph2, Tpk1, Tpm1,
Tpm2, Tpm3, Tpmt, Tpp2, Tpr, Tprn, Tpx2, Tra2a, Trabd, Trabd2b, Tradd, Traf4, Traf6, Traf7, Traip, Traj58, Trak2, Trap1, Trappc12, Trappc14, Trappc2b, Trappc2l, Trappc3, Trappc5, Trappc6b,
Trappc8, Trappc9, Trav3-4, Trbv3, Trbv31, Trdmt1, Trdv2-2, Trgv7, Triap1, Trib1, Trib3, Trim13, Trim16, Trim2, Trim23, Trim26, Trim29, Trim3, Trim32, Trim34a, Trim35, Trim36, Trim41, Trim44, Trim47,
Trim56, Trim6, Trim69, Trim7, Trio, Trip10, Trip11, Trip12, Trip13, Trip4, Triqk, Trmo, Trmt10a, Trmt10c, Trmt11, Trmt112, Trmt13, Trmt1l, Trmt2a, Trmt6, Trmt61a, Trmu, Trnau1ap, Trnt1, Trp53,
Trp53bp2, Trp53rka, Trp53rkb, Trpa1, Trpc4ap, Trpm2, Trpm7, Trpm8, Trrap, Trub1, Trub2, Tsc1, Tsc2, Tsc22d1, Tsc22d2, Tsc22d4, Tsen15, Tsen2, Tsen34, Tsen54, Tsfm, Tsg101, Tsga10, Tshr, Tshz1,
Tshz2, Tshz3, Tsku, Tsnax, Tsnaxip1, Tspan12, Tspan17, Tspan4, Tspan6, Tspan9, Tspo, Tspyl2, Tsr1, Tssk6, Tst, Tstd3, Ttbk2, Ttc14, Ttc21b, Ttc39b, Ttc39d, Ttc4, Ttc5, Ttc9c, Tti2,
Ttk, Ttll12, Ttyh2, Tuba1a, Tuba1c, Tubb2a, Tubb2b, Tubb3, Tubd1, Tube1, Tubg2, Tubgcp2, Tubgcp3, Tubgcp4, Tubgcp5, Tufm, Tulp4, Tusc1, Tusc2, Tut1, Tut4, Tut7, Tvp23a, Tvp23b, Twist1,
Txlnb, Txn2, Txndc11, Txndc15, Txndc17, Txnip, Txnl1, Txnl4b, Txnrd1, Tyw1, Tyw2, Tyw3, Tyw5, Tzmp1, U2af2, Uaca, Uba3, Uba5, Uba52, Uba7, Ubald1, Ubap2, Ubb, Ubc, Ube2b,
Ube2d2a, Ube2d3, Ube2e1, Ube2e2, Ube2e3, Ube2f, Ube2i, Ube2j2, Ube2l3, Ube2l6, Ube2q1, Ube2ql1, Ube2s, Ube2t, Ube2v1, Ube2z, Ube3a, Ube3b, Ube3c, Ube3d, Ubiad1, Ubl3, Ubl5, Ublcp1, Ubn1,
Ubox5, Ubqln4, Ubr4, Ubtd1, Ubxn2b, Ubxn4, Ubxn6, Uchl1, Uchl3, Uchl5, Ucn, Ufl1, Ufsp2, Ugdh, Uggt2, Ugt1a6a, Uhrf1, Ulk2, Ulk4, Umad1, Unc13a, Unc45a, Unc50, Unc5c, Upf3a,
Upp1, Uqcc3, Uqcc4, Uqcc5, Uqcc6, Uqcrc1, Uqcrc2, Urb1, Urb2, Uros, Usb1, Usf1, Usf2, Usp12, Usp15, Usp16, Usp18, Usp19, Usp2, Usp20, Usp28, Usp3, Usp30, Usp31, Usp32,
Usp36, Usp39, Usp40, Usp43, Usp45, Usp46, Usp47, Usp48, Usp6nl, Usp8, Usp9x, Uspl1, Ust, Utp15, Utp18, Utp20, Utp25, Utp3, Utp4, Utp6, Uvssa, Uxs1, Vac14, Vamp1, Vamp4,
Vamp8, Vapa, Vars1, Vash1, Vasn, Vasp, Vav3, Vcam1, Vcl, Vcpip1, Vcpkmt, Vegfc, Vegfd, Vgf, Vgll3, Vgll4, Vim, Vipr1, Virma, Vkorc1, Vldlr, Vmac, Vmp1, Vps13a, Vps13b,
Vps13d, Vps18, Vps25, Vps26c, Vps28, Vps33a, Vps35l, Vps36, Vps37c, Vps37d, Vps41, Vps45, Vps4a, Vps4b, Vps50, Vps51, Vps52, Vps53, Vps72, Vps9d1, Vrk2, Vsir, Vsnl1, Vta1, Vti1a,
Vti1b, Vwa3b, Vwa5a, Vwa8, Vwc2l, Vwf, Wapl, Wars1, Wasf1, Washc1, Washc2, Washc4, Washc5, Wasl, Wbp1, Wbp11, Wbp1l, Wbp2, Wbp4, Wdcp, Wdfy1, Wdfy2, Wdpcp, Wdr1, Wdr11,
Wdr12, Wdr18, Wdr24, Wdr25, Wdr31, Wdr36, Wdr37, Wdr38, Wdr41, Wdr43, Wdr45b, Wdr46, Wdr53, Wdr54, Wdr55, Wdr6, Wdr70, Wdr73, Wdr74, Wdr75, Wdr76, Wdr83, Wdr90, Wdr91, Wdr95,
Wee1, Wfs1, Wif1, Wipf2, Wls, Wnt11, Wnt16, Wnt2b, Wnt5a, Wrap53, Wrap73, Wsb1, Wtap, Wtip, Wwc2, Wwox, Wwp1, Wwtr1, Xpnpep3, Xpo4, Xpo5, Xpo7, Xpot, Xpr1, Xrcc4,
Xrcc5, Xrcc6, Xrn1, Xrn2, Xtbd1, Xylb, Yap1, Yars1, Yars2, Ybx1, Ydjc, Yif1a, Yipf2, Yipf6, Yju2, Ylpm1, Yme1l1, Ypel3, Ypel4, Ythdc1, Ythdf1, Ythdf2, Ythdf3, Ywhag, Ywhah,
Ywhaq, Ywhaz, Yy2, Zbed4, Zbed6, Zbtb16, Zbtb17, Zbtb18, Zbtb2, Zbtb20, Zbtb22, Zbtb26, Zbtb33, Zbtb34, Zbtb37, Zbtb40, Zbtb41, Zbtb44, Zbtb45, Zbtb46, Zbtb48, Zbtb49, Zbtb6, Zbtb7a, Zbtb7b,
Zbtb8os, Zc2hc1a, Zc2hc1c, Zc3h10, Zc3h11a, Zc3h13, Zc3h14, Zc3h3, Zc3h6, Zc3h7a, Zc3hav1, Zc3hc1, Zcchc10, Zcchc14, Zcchc17, Zcchc2, Zcchc3, Zcchc4, Zcrb1, Zcwpw1, Zdhhc12, Zdhhc14, Zdhhc20, Zdhhc6, Zeb1,
Zeb2, Zer1, Zfand2a, Zfand2b, Zfand5, Zfas1, Zfc3h1, Zfhx4, Zfp1, Zfp101, Zfp105, Zfp106, Zfp11, Zfp112, Zfp113, Zfp114, Zfp12, Zfp13, Zfp141, Zfp143, Zfp146, Zfp148, Zfp169, Zfp182, Zfp202,
Zfp212, Zfp217, Zfp219, Zfp24, Zfp26, Zfp260, Zfp263, Zfp267, Zfp273, Zfp276, Zfp277, Zfp286, Zfp292, Zfp3, Zfp30, Zfp319, Zfp322a, Zfp329, Zfp335, Zfp346, Zfp35, Zfp354a, Zfp354b, Zfp354c, Zfp369,
Zfp36l1, Zfp36l2, Zfp382, Zfp383, Zfp384, Zfp398, Zfp40, Zfp407, Zfp408, Zfp41, Zfp410, Zfp418, Zfp426, Zfp428, Zfp438, Zfp444, Zfp457, Zfp46, Zfp462, Zfp467, Zfp472, Zfp503, Zfp51, Zfp511, Zfp512b,
Zfp513, Zfp516, Zfp521, Zfp524, Zfp526, Zfp536, Zfp54, Zfp553, Zfp560, Zfp563, Zfp566, Zfp568, Zfp574, Zfp579, Zfp580, Zfp595, Zfp597, Zfp605, Zfp606, Zfp607b, Zfp608, Zfp609, Zfp617, Zfp62, Zfp622,
Zfp623, Zfp629, Zfp637, Zfp638, Zfp639, Zfp64, Zfp646, Zfp65, Zfp655, Zfp663, Zfp668, Zfp68, Zfp689, Zfp697, Zfp703, Zfp704, Zfp708, Zfp712, Zfp715, Zfp719, Zfp729a, Zfp729b, Zfp738, Zfp740, Zfp748,
Zfp760, Zfp763, Zfp764, Zfp768, Zfp770, Zfp771, Zfp784, Zfp786, Zfp788, Zfp790, Zfp800, Zfp804b, Zfp808, Zfp827, Zfp830, Zfp839, Zfp84, Zfp85, Zfp865, Zfp866, Zfp87, Zfp871, Zfp874a, Zfp874b, Zfp879,
Zfp882, Zfp9, Zfp90, Zfp940, Zfp942, Zfp945, Zfp946, Zfp948, Zfp950, Zfp953, Zfp954, Zfp963, Zfp994, Zfp995, Zfpl1, Zfr, Zfyve1, Zfyve16, Zfyve26, Zgpat, Zgrf1, Zhx1, Zhx2, Zim1, Zkscan1,
Zkscan16, Zkscan2, Zkscan3, Zkscan5, Zkscan6, Zkscan8, Zmat2, Zmiz1, Zmpste24, Zmym2, Zmym3, Zmym4, Zmym6, Zmynd10, Zmynd8, Znfx1, Zng1, Znhit1, Znrd2, Zranb2, Zrsr2-ps1, Zscan12, Zscan2, Zscan20, Zscan25,
Zscan26, Zscan29, Zswim2, Zswim6, Zswim8, Zswim9, Zup1, Zwilch, Zzef1, Zzz3

Transcription factor: Myt1l (myelin transcription factor 1-like)
